# negative regulation of epithelial cell proliferation involved in lung morphogenesis

Organism: Mus musculus
Source: Gene Ontology annotations
Aspect: biological process
Evidence codes: IMP mutant phenotype

Any process that stops, prevents or reduces the frequency, rate or extent of epithelial cell proliferation involved in lung morphogenesis.

Genes annotated directly (1):
- Nfib (nuclear factor I/B): involved in, IMP PMID:21513708

Identifier: GO:2000795
Parent terms: is a negative regulation of epithelial cell proliferation; is a regulation of epithelial cell proliferation involved in lung morphogenesis
Regulates: negatively regulates epithelial cell proliferation involved in lung morphogenesis
